microRNA set: axonemal dynein complex (GO:0005858)
Species: Homo sapiens
Database: miEAA, GO Annotations indirect mature

microRNAs (65):
- hsa-miR-1199-3p
- hsa-miR-1238-5p
- hsa-miR-1273h-5p
- hsa-miR-148b-3p
- hsa-miR-149-3p
- hsa-miR-17-3p
- hsa-miR-181b-2-3p
- hsa-miR-181b-3p
- hsa-miR-1908-3p
- hsa-miR-1910-3p
- hsa-miR-1910-5p
- hsa-miR-1911-3p
- hsa-miR-1972
- hsa-miR-19b-1-5p
- hsa-miR-221-5p
- hsa-miR-2278
- hsa-miR-30b-3p
- hsa-miR-30c-1-3p
- hsa-miR-30c-2-3p
- hsa-miR-3122
- hsa-miR-335-5p
- hsa-miR-3689a-3p
- hsa-miR-3689b-3p
- hsa-miR-3689c
- hsa-miR-3913-5p
- hsa-miR-3960
- hsa-miR-4279
- hsa-miR-4420
- hsa-miR-4467
- hsa-miR-4481
- hsa-miR-450a-1-3p
- hsa-miR-4514
- hsa-miR-4645-5p
- hsa-miR-4650-5p
- hsa-miR-4658
- hsa-miR-4673
- hsa-miR-4692
- hsa-miR-4728-5p
- hsa-miR-4733-3p
- hsa-miR-4745-5p
- hsa-miR-4758-5p
- hsa-miR-4767
- hsa-miR-499a-3p
- hsa-miR-499b-3p
- hsa-miR-500a-5p
- hsa-miR-503-5p
- hsa-miR-515-5p
- hsa-miR-519e-5p
- hsa-miR-6089
- hsa-miR-6511a-5p
- hsa-miR-6513-5p
- hsa-miR-6779-5p
- hsa-miR-6780a-5p
- hsa-miR-6785-5p
- hsa-miR-6788-5p
- hsa-miR-6790-5p
- hsa-miR-6799-5p
- hsa-miR-6883-5p
- hsa-miR-7106-5p
- hsa-miR-8072
- hsa-miR-8073
- hsa-miR-8081
- hsa-miR-8485
- hsa-miR-887-5p
- hsa-miR-942-5p
